Organism: Homo sapiens
Source: ChEA3 tissue library, liver
Content: genes co-expressed with the factor in samples of this tissue

Co-expressed genes (300):
NFKBID, ZEB2, PTPRE, ITPRIP, RASSF2, KDM6B, RFX2, GNA15, TAMALIN, STAB1, PHACTR1, ORAI2, RASGRP2, JAK3, RFLNB, DNAJB6, PLEKHO2, ANKRD28, SEMA4A, MAP3K8, RELT, NCF4, DENND3, FERMT3, STX11,
METRNL, ASTL, ITPKB, KLHL6, SH2B3, PEAK3, GPR132, NLRP12, RNF122, PLK3, NFKB1, CSF2RB, PRAM1, ITGAM, P2RX1, NLRP3, CYTH4, FOSB, FCAR, NR4A1, HBD, FMNL1, CD37, TCF4, HECA,
LRRC32, CDK17, KMT2E, MAP4K2, SPNS3, PIK3CG, DNAJA4, RP11-39E3.4, HSPH1, ATP2A3, CHSY1, FLI1, IL3RA, ADGRE2, MOB3A, SLC8A3, RILPL2, PEAR1, RASGRP4, NRROS, TRA2B, MACF1, VAV1, STING1, CD83,
DOK3, LCP2, PDE4B, MEFV, GPSM3, RAG1, RP11-12A2.1, ITGAX, CCL3L3, PLEK, MARK2P17, DEFA4, SLC11A1, NPAP1P6, CGAS, HCK, MADD, GPR84, NCF1, MXD1, VPS37B, PTAFR, MARK2P6, CHORDC1, WIPF1,
DOK1, AGAP2, C5AR1, REL, DENND5A, RGL4, RASA3, TLE4, MSRB3, MAFF, MEF2C, OR2B11, C15orf40, RAB33A, AP000769.1, NFATC2, SBNO2, DOCK2, NFKB2, KCNA3, CEP295NL, LYN, PARVB, PINLYP, BEST1,
MMP19, SSBP2, SAMSN1, GABPB1, RNF24, SMG1P1, CA1, MS4A3, NCF2, JMJD1C, SFPQ, GPCPD1, STAB2, MCTP1, BBS5, TLE3, HCLS1, SLC43A2, KLK2, CEP135, MCEMP1, SNN, SMG1P3, SEPTIN5, SRGN,
GOT2P1, WAS, F2RL3, MMP8, OSM, PELI2, RGS19, GRM6, ARID1B, RP11-192H23.4, IL1B, PNOC, ICAM1, CEP68, CH17-128G5.1, NOTCH1, FPR1, CSGALNACT2, MPO, DEFA3, GLIPR2, BPI, MECP2, PGS1, ATP2C1,
RP11-39E3.5, CLEC4E, CELF2, DOK2, SPI1, LILRB3, FOSL2, LAPTM5, RP11-43D4.2, GMIP, BCL2A1, WDFY4, R3HDM4, CXCR2, LRRC25, NR4A3, CTD-2651B20.2, NCF1C, PGLYRP1, PAX5, KLF2, TBXAS1, SH2D4B, RP1-168P16.3, GAB3,
SCLT1, BLOC1S6, ARHGAP4, DNTT, STARD9, AL078584.1, ITGB3, RP11-229P13.27, MMP20, ABCA13, HSPA1A, CNKSR3, ABTB1, LTF, CTSG, IGHV3-72, RP11-1166P10.8, CARD19, NCF1B, RAB44, ATP5PDP4, MLXIP, AC013474.4, HIVEP2, AZU1,
DEFA1B, SIRPB1, UIMC1, PNPLA1, GEM, INTS6L, DEFA1, APOBEC3D, PLAUR, EGR1, NLRC4, HK3, HLA-E, TNFAIP3, SH2B2, MARK2P8, TSC22D1, GPR55, ELK3, OTUD1, PADI4, ELANE, RP4-633H17.2, RUBCNL, CEBPE,
OSCAR, LINGO3, IVNS1ABP, MBNL1, STAT5A, CARD8, SLC44A2, PRTN3, PADI2, PRKCB, MMP25, PRR29, PPP1R16B, CD300LF, PRRT4, BNIP2, RAP1B, PCSK7, SEMA4D, MMP9, CXCR1, DENND4A, STON1, HNRNPH1, FCHO1,
JAM3, RPL3P6, CFAP58, HLA-DPA2, TGFB1, SNX29, RETN, C11orf21, ELL, RADIL, CPNE5, GTPBP1, EFCAB13, LMTK1, IRAK3, CFAP107, EGR4, CYRIA, FPR2, RP11-216P6.2, SSH1, ARIH1, ESAM, GPR141, C10orf55

Transcription factor: NFATC1 (nuclear factor of activated T cells 1)
